Compound: NGP 555
Species: Homo sapiens
Database: Probes & Drugs

Targets (6):
- APH1A (aph-1A gamma-secretase subunit): cellular pActivity 7.77
- APH1B (aph-1B gamma-secretase subunit): cellular pActivity 7.77
- NCSTN (nicastrin): cellular pActivity 7.77
- PSEN1 (presenilin 1): cellular pActivity 7.77
- PSEN2 (presenilin 2): cellular pActivity 7.77
- PSENEN (presenilin enhancer, gamma-secretase subunit): cellular pActivity 7.77
